# histone H1K75 acetyltransferase activity

Organism: Homo sapiens
Source: Gene Ontology annotations
Aspect: molecular function
Evidence codes: IDA direct assay

Catalysis of the reaction: acetyl-CoA + histone H1 L-lysine (position 75) = CoA + histone H1 N6-acetyl-L-lysine (position 75).

Genes annotated directly (1):
- EP300 (EP300 lysine acetyltransferase): enables, IDA (has input H1-4; part of negative regulation of chromosome condensation; part of DNA repair-dependent chromatin remodeling) PMID:40240600

Identifier: GO:0160263
Parent terms: is a histone H1 acetyltransferase activity
